Organism: Homo sapiens
Source: Harmonizome dataset COSMIC Cell Line Gene Mutation Profiles (part 2 of 2)
Set type: cell line
Association: gene-cell line associations by mutation of gene in cell line
Measurement: gene mutation by data aggregation

Genes, continued:
FKBP10, POMT1, KIF2C, LIPF, ZUP1, SLC2A14, NAP1L2, IVNS1ABP, CD163L1, GRK1, MN1, KIF24, TPP1, ECE2, MYH15, GAREM1, WIZ, MARCO, CCR8, GOLM1, KCTD16, EPB41L1, CYP2R1, RBFA, PPP1R21,
ITGB2, HINFP, CRYBG3, ZBTB9, SSTR3, PSMD3, TNNI3K, GAS6, ZNF354A, ZXDA, PRODH2, CHPF2, USP25, ASPM, CHFR, DNAAF5, GDPD1, SULT2B1, LARP1, SLC4A5, PTPRM, MNAT1, BAHD1, DGKD, PSEN2,
ZNF540, CCDC88A, CAPNS1, PRPF8, CGNL1, DDX24, TAF4, MED16, SPRED3, APH1A, EIF1AD, SREBF1, LDLR, CSMD3, ASPSCR1, LTN1, SPRYD3, TRAF7, CHST4, TRMT6, SHD, CNGB1, TEP1, GTF3C1, DIXDC1,
OPN4, AMER2, ITGA8, SRM, ZNF160, SLC26A8, DSC2, UHRF1, ADIPOR2, RNASE3, RPS10, OR6K6, CMTM3, STXBP5L, ABCD1, TBX21, ABCC5, SLCO1B1, PDLIM1, SLC25A21, NMD3, ZNF84, TRIM11, HSD11B2, DISP1,
RANBP10, KCNMB2, PTPRB, DHX8, CFH, ABCC1, OR2J3, ARHGAP36, REEP2, DCLK2, MSH2, PCDHA4, ZNF75A, SAR1B, TMTC4, HRH1, ERAP2, ZFAND2B, SMPDL3B, RAPSN, RIC1, ENPP1, NPHS1, DIO3, EFCAB9,
PPP1R16B, TACC3, EMP2, ITIH1, CIMIP2A, ZNF804B, RELA, MUC12, SLPI, TBX1, ANXA2, NLRP7, GDA, NRIP1, CTSA, CEACAM18, DYNC1H1, KLHL42, PCDH15, B3GALT2, HELQ, SYCP2L, NAV2, MEOX2, SOX3,
TRMT5, CHRNA10, ABCA2, MS4A4E, CRX, NOCT, EIF2B4, ANAPC10, PTER, PPOX, TBC1D5, NFKB2, SYCP1, ST18, ERICH6B, PANX3, ITLN2, ITPRIPL1, AMER3, NES, PIP5K1C, TMEM143, SPEF2, ZMYND10, CAPS,
ABCF1, ZNF17, PSMG4, LIN7B, SMPD3, VPS13A, PNPLA6, NOL9, POLR3H, FTHL17, SLX4, SAMD8, HMGCS2, PSME4, TNRC6B, ENTPD5, PRSS27, KMT2A, SLC22A2, PACRGL, GALE, CNNM1, XPO7, NLGN1, RAB3GAP2,
NFE2L2, RAB36, XPO6, CDKL3, NLRX1, ICE1, ATP13A1, GPATCH4, HTR6, CSTF3, VPS26A, TFEB, TRIM44, CLIP2, SDCCAG8, EEA1, PKD1, UBXN6, DCAF4, INCA1, IRF1, FLNB, CYP7B1, PC, RBM43,
ZNF418, RFX3, KIF26B, BTBD9, ALOXE3, ACR, PARP6, PLXNC1, SOS1, CNTNAP4, GPRC6A, ZNF205, ADGRB2, CLIP3, ADCY2, SLCO5A1, BAZ1B, USP26, GPBP1L1, EDA2R, SPINK9, RXRG, TMEM44, ZNF146, GALNT4,
CLDN4, GABPA, SRCAP, BAIAP3, CLPX, TRAK2, IGSF5, PNMA8A, KLHL25, ABHD16A, VPS33B, SLCO2A1, PIK3C2G, MAN2C1, NOC4L, TRAF3IP3, GRPEL1, EPHA5, KRT2, RASAL2, CIC, VAPA, RAB3D, BAG6, ANKRD35,
PPM1J, VPS13D, TAF7, HMCN1, CLCF1, SIK3, PLD1, DPAGT1, FAM181B, KCTD3, CREBBP, PDIA3, JAKMIP3, RBM26, SPDL1, CUX2, TGFBR2, PYGL, DNAJC11, FRMPD4, NDUFS7, OAS3, ZBTB20, MYH4, P3H1,
SAXO2, SMTN, IGDCC4, UBA6, CRYM, XAB2, RASSF1, IDH3B, GGT7, PRSS22, ARPC1A, CHAMP1, LEP, PCDH20, DCAF12, CTNND1, RABL2B, CRB2, ABI2, CDK11B, WDFY1, RNH1, STAC2, AP1M1, ADGRE2,
BEND3, TTLL3, DIAPH1, GPD2, TLK2, ABCC9, COX4I2, MPV17, MTMR4, GPR149, DOK6, ADAM28, ACTR3, SYNDIG1, RAB28, MYO18A, PACSIN2, RPE65, SYT11, TET1, WNT5B, POLH, SRP72, H3C4, OR10T2,
PCDHB10, NBEAL2, ACTR1B, CENPE, NOTCH2, POM121L2, YPEL2, DAZAP1, CCNYL1, WDR53, SP2, INTS1, SYNJ2, ZNF275, POU2F1, OR6Y1, SGSH, MAMSTR, PARD3B, PIP4K2B, DTNBP1, CD34, HYKK, ZW10, SMC4,
TP63, RPL22, ZNF341, CAD, ASPDH, SBF2, VWF, TUBGCP5, BMX, RIMS1, USP43, NUP155, ABHD14A, KRTAP10-11, BSN, ERP44, TBCK, PRDM16, HOXC4, SCARA3, TGM5, ICAM5, CEACAM4, TFPT, AIFM3,
CRTAM, ZFP14, TYK2, DOP1B, CERT1, ARHGEF33, ANKLE1, HELZ, LMTK3, SOCS4, PPP2R3A, SPRR4, AAGAB, ADCY5, ZDHHC17, JMJD1C, TARDBP, PLA2G3, ASAH2, FSD2, FZD4, SLFN13, FRAS1, KCNQ2, NSMF,
NELL2, BBS10, ORC5, TRPM2, GSX1, PKMYT1, MYO1C, FBXL17, ZNF844, MYOM3, SEC14L5, IFRD1, ZNFX1, PEAK1, FER1L6, KALRN, LMTK2, ZNF592, PIWIL1, SPECC1L, PODXL2, SLC12A1, CSMD2, SMIM3, CHRNG,
DDX59, BBS12, FRMD5, SUPT6H, KARS1, CCDC80, NGB, EPDR1, NPC1L1, PSKH1, SEC62, RAG1, SEMA3A, ZNF284, DMXL1, RAD51AP2, POLR2B, MOB1B, ZNF419, ZNF534, RBM12B, MICU2, CRYBB3, PRKCG, TPO,
DGKH, ADORA2B, ZNF277, SUN2, JMJD7-PLA2G4B, KRT1, WNK2, TACO1, KRIT1, IL17RE, CHRD, GPR61, LSR, KDM3B, XPO4, XYLT1, AKNA, RBM19, MSLNL, ABCD4, DUXA, DHCR7, ESCO1, EMC1, SIGLEC16,
SH3TC1, ZNF780B, FRY, ZSWIM8, TGM3, TRMT1L, MMP25, MRPL13, PRPF40B, PQBP1, CHRNE, DLG5, EEF1A1, TRIM3, WDR7, ZNF234, MORC1, PSG9, PLEKHD1, TTF1, BICRA, CLASP2, CAMK2B, ALKBH4, PNPLA8,
TIMD4, GRM2, TMEM45B, FOXD4, PLOD2, TNRC6C, FUT8, CENPB, TGS1, TULP4, ATRNL1, KLHL36, POLN, NKTR, BLM, LTBP4, EPHA8, LRRN2, FLNA, BIRC3, DDX42, DDX17, HELZ2, UQCRC1, PKD1L2,
KDM2A, MS4A6A, MYH14, DGKG, FAM193A, ENPEP, CEP97, AARSD1, DISP3, RRBP1, NFASC, ATP9A, GAK, KIF3B, NAE1, SLC12A4, GRN, PSG4, OR6K2, MYLK, GPR63, DNAH9, FASN, ELN, STT3B,
ATL1, EXD1, TSHZ3, LETM1, MRE11, TMEFF2, SEL1L3, TAF1C, TNPO3, COL4A4, FERMT3, DNAH2, VANGL2, GFM2, MAP3K20, TMEM214, HNRNPH2, ZNF302, UBE4A, SUPT16H, SDR9C7, RGL1, CYP4F8, GLI1, FAM3C,
SLC18A2, NID1, TMEM131L, COMMD8, MYO1E, CSRNP2, NRROS, ZNF492, ZNF43, CSE1L, PPRC1, ZNF541, PKP3, RPS11, NID2, ZFP62, CNGA4, PITRM1, SETD3, DOCK4, INTS6L, ASTN1, HK3, ST7, FAM193B,
GAB3, ELOVL2, MAT2B, PRKCQ, SNX4, ZMYM3, KCNG1, PPP1R15B, GGT1, EDIL3, TFCP2L1, AP4S1, LPP, RPH3A, TKTL2, CENPF, SLC30A10, NUDT14, CLN6, SLC26A3, ZFYVE21, GBP2, RETREG2, DCTPP1, ZNF345,
ARHGEF11, SNX6, KLKB1, CASP6, LGALS3BP, CASP7, PPM1G, OR8B2, TMEM190, PGGT1B, PKP1, NRBP1, ZNF667, SP3, IARS2, KPNB1, ATXN3L, KCNMB3, SRRM2, MRPL19, IDH3A, MANEAL, ECI1, MCM5, POM121C,
INSM2, ACTN2, GPR78, EFNA3, THAP4, IL1RAP, CRYBB2, CABYR, CACNA2D4, WNT7A, ROBO2, ZNF407, OR8B8, TEX14, JAKMIP2, WAC, FMN2, CHST12, HSF4, FASTK, ITGB5, KBTBD2, SMG1, RIC3, CEP290,
GAD2, HACL1, OBSCN, FHOD1, AARS2, NPW, NEB, KCNC1, POTEA, NFATC1, OTOGL, CPAP, SLC13A4, ANK1, DENND3, ZC3H4, PAK1, PRG4, INPPL1, RASSF6, GGT6, MYO7A, SCARF2, S100Z, CDHR2,
SLC37A2, NR2C1, NLRP9, ZNF791, CR2, NAA30, SNX19, R3HDML, CASP9, RXRA, CCAR2, ZNF680, NR2E1, OR10G3, LTF, RAPGEF4, LLGL1, RGS13, CDK5R1, PSORS1C2, ADGRG6, UBN1, DCHS2, FBXL16, OPRD1,
GNB1L, DPP9, OSR2, SLAIN2, CELA1, APBB1, OGN, PHKB, VAV3, AKAP12, DBX1, R3HDM2, CDC34, HAX1, DDX54, GOLGB1, THOC3, DTNA, PPP6R2, EIF3K, SCARF1, MAPRE1, URB2, OFD1, COL13A1,
SERPINA11, KLHL30, ATP2B1, PTGFRN, FHDC1, ELMO1, TMX4, LRP2, MCF2L2, ZSCAN10, OR10G8, RAB1A, PTCH2, GALNT2, IL1B, TIGD3, SLC44A4, COBLL1, EDC4, PRIM2, ERO1B, CASKIN1, GABRG2, ZDHHC1, DMBX1,
EHD2, CCDC88B, AP4B1, RAP2C, ZP1, LZTS1, ZNF292, LRRC32, OR5AC2, ARIH2, METAP2, XIRP2, FERMT2, MAP3K13, FAM135A, LIPG, TERF2, SCTR, MAD1L1, CSF1R, CBFA2T2, AFG2A, NRG3, FBXO39, ELMO2,
TOGARAM2, SLC35F4, PHETA1, FOXG1, USH1C, MYO3A, TAL1, EMC2, PSMD8, PKHD1L1, SDF4, CCT4, KTN1, H1-8, NAIF1, RTN4, ZNF799, PLEKHA2, IRX4, MFSD2B, SRGN, MYH10, PCDHAC1, ZFHX2, DNMT1,
IFT56, IL1R2, SPINK7, LEMD2, NDUFB8, KIF18B, ZC3HC1, LAMA2, ZNF514, FANCI, DBN1, SLC67A1, SCN9A, SCEL, ABCB8, KIF4A, ACSBG2, FEM1B, ARL2, RPIA, HLA-DQA1, PIGT, TMTC3, CIDEA, DNAH12,
AMACR, TNFRSF11A, SLC38A1, SYNE1, MINAR1, STARD13, MON1A, SAMD11, SMUG1, FAM120A, RTL8A, USP8, HPS4, ACSF2, PXN, JAK1, GMPPA, GNE, SPOCD1, FGGY, CCDC81, CYP2E1, NPRL3, TRIM23, ZNF438,
RDH14, AMHR2, RAB4B, ABCA1, RCN2, POGZ, ZNF547, CLSTN2, ZBTB25, TET3, GNMT, LGALS4, PZP, ZNF219, SLIT1, SPATA21, PRMT3, SERPINI1, CPT1A, APPL1, DNAJC21, ALX1, RIC8A, TIFAB, BRDT,
OR2A12, GBP6, MYO18B, COL14A1, CYB5R2, LNX2, EVI5L, ALKBH8, METRN, ZBTB21, CYTH2, SLC39A10, ALPP, TIAL1, ORC3, DSTYK, HSPG2, TRIM63, HAGH, LRRIQ1, GRAMD2B, NDUFS8, SFMBT1, LY75, GALR3,
TLE1, SENP6, SERPINB12, L1CAM, TERT, KCNU1, CACNA1I, TMED6, SSH2, VSIG2, SEPTIN9, PDS5A, H6PD, NAA16, MRC2, ITPR3, LEFTY2, YEATS2, SPCS1, BPNT1, ST3GAL4, RAMP1, RBM12, ACHE, IDUA,
DOT1L, DISC1, PPM1F, DCC, PWWP3B, TAS2R1, SORCS3, CDH24, IGSF10, SQSTM1, ADGRA2, XRCC4, RAD1, SRRT, TBC1D10A, CCDC85B, GARIN3, STXBP5, TBC1D23, WDR24, DTX4, TMEM178A, MACO1, MMRN2, CHKA,
ATAD3B, MUC5AC, MUC5B, ADAR, PHACTR1, FOXK2, ERG, ZC3H18, PDCL3, GPATCH3, SHCBP1, CPSF7, ZIM3, NDUFA10, COPS5, MYH7, NUAK2, TMEM116, SEPTIN11, STRADA, ADAM29, PTPRS, IMPG2, TRPC1, SMC1B,
TBCE, MMP12, IGSF3, TAF5, MACROD2, KPRP, GBE1, PYCR3, TARS2, CSMD1, SV2C, MCMDC2, USP9X, ARHGEF40, PRR12, TBC1D14, DKK3, BAZ2A, ARK2C, ZBTB12, SLC35E2B, BANP, ATG14, SLC22A17, TFR2,
ATF6, SPATA2, TBX10, SIGLEC1, SNIP1, ERCC6, KIF20A, TLL2, SEMA6A, FHOD3, ZNF229, GTF2IRD1, ITGAV, LSM4, ADGRF3, NR4A2, PCED1A, OR52J3, SLC14A2, MAPT, KIF1C, RNF17, MTF2, IL2, ACAD8,
DOLK, GPR20, DENND4B, FZD6, TAOK1, TDRKH, NMRAL1, ST8SIA3, SRL, SUFU, COL20A1, HOOK1, SYNGR1, DROSHA, CCNE1, ATP6V0D1, HTT, LDB3, ESPL1, CASKIN2, GNA13, DDO, SPATA31D4, GPR75, SF3B1,
CCAR1, RWDD1, EPB42, GLYR1, NXPE4, KRTAP1-3, TRA2B, WDFY4, PGAP6, RRAGB, THADA, CDKL2, RAB11FIP1, ADAMTS2, DDX60, RP1, OR8D4, NELFA, COMP, CYP4F2, PRMT7, NISCH, MBNL2, WDR74, NSUN5P2,
RBBP4, PCDHA1, PITPNC1, GRINA, NWD2, GP5, PHLDB2, TCAF1, ASPN, TOR1B, EPHB3, FBXW5, GPAA1, RAP1GDS1, SH3PXD2B, DHX15, ATP1A3, FAM186B, MINDY2, ADAM22, SHF, SLC25A27, KDR, EPB41L2, BPIFC,
FBF1, TENM4, HNRNPCL1, PPP2R5E, LRRIQ4, CDK18, DCTN1, ATP11B, AUTS2, SLFN11, ESYT3, ZNF800, PCDHB13, CDKN2D, SRC, EXO1, KHDRBS2, TEAD4, ATP2A1, CHD5, ARID5A, SYNE3, MTMR12, MTMR11, SNAPC3,
RECK, CDC23, ADH1B, UNC5B, AEBP1, FILIP1L, NT5DC3, HSD17B8, PMEL, NOTCH1, BCL2L12, SLC12A5, QRFPR, ASTL, UBAP2L, HTRA1, SYNPO, ATRIP, ACTN1, USF3, NSUN6, SNTG1, PLEKHG4B, BAAT, RNMT,
COL6A3, SMCR8, CDC20, NUCB1, SLC29A3, RBPJ, LNPEP, CARM1, GABRD, ANGEL1, PCLO, GPR84, BRD9, FAM186A, KLHL31, PTK2, OR4C13, MFGE8, ABCC6, FUZ, RAPGEFL1, ADGRF1, MARVELD3, CCDC40, PRR15L,
CACNB1, TONSL, ZNF570, PTPRF, GNB3, AGBL2, PSMB5, FADS2, CLDN25, DNAJA3, IQCN, USPL1, RTN2, CP, CCDC66, DLGAP1, NSMCE2, NLRP1, LEPR, CARD8, ST6GAL2, XXYLT1, NOX3, SEC24A, SLC30A9,
RBM44, NTN4, DUSP4, SIM2, ATP6V1C1, GCKR, AVIL, DIP2A, RBM39, ARID1B, LRRC47, CARMIL3, ELP4, CXCL3, TRIOBP, TMEM54, LRIG1, FBH1, FBN2, VARS2, PYGB, MIP, SPTA1, KRT80, AP2A2,
DCAF7, NFKBIZ, SMAD4, TRIP10, MGAT5B, HSPA14, FGFR2, CCNYL2, PIWIL2, MYO1G, LAMC2, BIRC6, ELAPOR1, METAP1D, ALOX15, IFIT5, SZT2, CAMK2A, TEKT4, COL17A1, HIPK1, APOL6, RUFY2, ITPKC, FOXQ1,
AGO4, ISG15, ZBTB7B, CCNB3, POLK, UBE2U, MTM1, MROH2B, MAPK6, OR10J3, SPC25, C4BPA, NFYB, SMARCD2, TECPR2, SMPD4, CADPS, NOX5, BRMS1L, COL5A2, TMEM11, GPS2, ASGR1, PTGER1, MED13,
AHSG, AKAP13, HLA-DRA, YLPM1, OXSM, EI24, EIF4E, TRAF3, OR2T33, PTPRD, MAP1B, MARCHF3, DGKZ, ATN1, RIGI, UBQLN3, RBM10, TRMT2A, TTC28, MMP14, TAOK2, TRIP11, ETFDH, PSMD4, MYBBP1A,
TAS2R20, SLC3A1, POLG, LYL1, GSE1, MYEF2, SLC6A20, TSHZ2, HIF1A, LRRC8C, FGD3, TP53I3, CYP2J2, ECPAS, PSMA6, C5AR2, NEGR1, RIPK2, KIF6, NCLN, NDUFA9, SYT13, CLCN2, SORL1, PKDREJ,
ABRAXAS2, TTC27, AMBN, NAPB, MLXIP, PMM2, SLC25A13, ZFTRAF1, AK9, ADAMTS12, DDX19A, LIPE, ANKRD12, BRPF3, PLPPR4, POGK, PCDH1, DR1, ACOT9, GNL2, TMEM94, FBXO30, AZI2, ASCC2, MSI1,
RBL1, LRP4, IGF2BP2, CNPY3, CYLC2, PAK6, ZNF337, ATG13, TIMM50, NCOR1, PCDHGA10, EIF4E1B, BMP8A, ANKRD27, LRRC4, OGFRL1, VGF, PHF2, VPS41, CDK12, CAPN10, ZBTB38, ZNF778, FAM117A, PLEKHG5,
CLDN18, ARHGEF1, CHST3, SLC25A11, TRIM8, HEXD, CELSR2, CFB, NCKAP5L, ZGPAT, CYP2F1, SNU13, STRIP1, HLA-DPA1, REXO1, SBNO1, NXF3, CAPN11, VPS13C, ACSF3, AGGF1, TMEM131, CDK6, GEN1, CDH17,
ZNF777, REV3L, ZNF613, ZSCAN25, SLC6A11, KCNG3, CLASP1, ACVRL1, TNK2, PPID, SHKBP1, PEX1, OGDH, UBN2, RNF214, PRKCH, KCNMA1, RIBC2, MMD2, DNM1, TEKT5, TLE3, SETD1A, VENTX, SHC4,
ZFYVE16, EZR, GZF1, APPBP2, BOD1L1, IL22RA1, NHLRC1, MAD2L2, PSD4, ALPK1, CTNNA1, LBR, PCDHA12, ACAD10, EMILIN3, PHF1, SLC10A1, HR, SAXO1, NEBL, KRT83, NUTM2B, WEE1, KDM4C, DST,
DDX12P, GOLGA6B, COL28A1, MYO3B, FBL, RCBTB1, RPL3, DDX10, PLA2G2D, RNF139, AQP11, FAM170B, CCDC158, DNAH1, HMGCLL1, APAF1, SPANXC, A2M, CYP26A1, EIF3F, SBNO2, PFKFB1, COL22A1, DICER1, ZNF26,
LIG4, ZNF37A, CFHR2, CCDC110, MELK, PIGQ, MARK3, DEFB112, AHNAK2, OR52A5, TBR1, BCR, CEP112, ATP1A4, TYW1, PDE3A, ADGRE5, CCDC137, TOP2B, CYC1, GRAMD1A, IGSF9, MTFR2, ADAMTS9, AKT1,
ZEB1, KLHDC1, ADCY4, KCNH1, PPP1R12C, TMEM177, SH2B1, ADAM15, NLGN4X, ZNF652, TBC1D17, PIKFYVE, PRPF38A, MOCS1, COL21A1, SLC12A9, EMB, EFCAB8, HELLS, MYH7B, KCNK6, C1QTNF6, RCOR3, FLG, ANKFY1,
MYO7B, ATAD3A, BPTF, MUC1, IRF2, FAM91A1, ATG2B, RBM6, ADAM19, SLC4A9, LGSN, PCDHA13, HMMR, CACNA1A, DOC2A, NCR2, CUZD1, CRYBG2, PAPPA, KIF13A, SPNS2, CRB1, MAML1, KIF19, SUGP2,
C2, PNLDC1, SERINC5, AMT, SLITRK1, CRTC2, FRYL, UBXN11, CEP131, RPGR, CHD8, OTOS, LRP1B, CACUL1, SKIC3, MFSD2A, ZNF512B, MAP2K4, UGP2, POGLUT2, ZMYM6, PALD1, NCAN, CDYL, PCDHGB7,
SOX30, DUOX2, SMC2, KCTD8, MKRN3, EPC2, TTLL4, OPLAH, MORC2, GLCE, CACNA1E, AVPI1, PKD1L1, PLIN1, RPL38, TG, CLIP1, CASP8, DOK1, XKR5, IQSEC3, AP1AR, WBP2NL, HS1BP3, AGAP1,
TREX1, CAND1, DCP1B, TADA1, EPHB4, OBSL1, DDX56, LY6H, EVC2, CWF19L1, TBC1D21, APOBR, DNAH10, TRIP12, CPD, TMEM170A, MYL6B, RASL10B, SP6, ESRP2, AP3D1, SAMD7, CATSPERT, QTRT2, HCN3,
BRD4, TRIM24, GNAS, ALDH8A1, HSP90AB1, ADSS2, TMC5, FLT4, SCN5A, RNF150, COL4A2-AS2, GLI2, RIPPLY3, GTPBP1, MAGI1, OR2B2, BLK, PRUNE2, PXDNL, SLCO4A1, ZNF765, CHRNB3, SNRPN, TAB1, SLC15A3,
SLTM, RFC1, PCDHA8, GTSF1, RRP12, MAPK11, PREB, ATP2A2, KRT8, RTKN, PPP5C, LMOD3, SBK2, TLCD3B, RNF217, NNMT, DZANK1, SLC4A11, SAMSN1, PPP1R12A, BSDC1, KCND2, SPATA31D1, APLP2, ASB1,
OR6C76, SDS, ODC1, CUL9, ACTL6B, ZNF444, AVPR1A, H3C7, CLTC, RYR3, SLC35A3, IL1A, PRKDC, ZFHX3, IRX6, ZNF559, HAO2, ARHGEF17, CD163, ZNF518A, DNAAF1, SSTR1, HAUS6, TTC7B, TOP3A,
PXDN, CKMT1B, RPS6KA5, TUT7, SCN11A, SLC4A3, RASGRP4, RALGAPA1, GABRE, PLD3, SIGLEC14, CRHBP, SQOR, ARPC5, CTBP2, ADAMTS3, RYR1, ERCC5, DHX38, RHCE, RAB2B, FOCAD, CPNE9, ASF1A, EXOC1,
ACADVL, EZH2, CREB3L3, HPSE, ATAD2, IKZF3, SLC45A3, SLC7A11, ITPA, RILP, HELB, CLPTM1, SEC13, TRPV6, CCDC87, SLC5A3, GPR26, NFS1, USP42, ZNF483, PM20D1, SESN2, PCGF5, DLL1, ATP2A3,
TECTA, AKNAD1, DIAPH2, HMGXB4, MAK16, ZNF843, SMC3, GSR, GRIP1, PUS7, CEP68, CLCNKB, SOS2, EPN1, EIF4A1, INPP5B, OR5K2, LY6G5C, MVP, ZNF335, LAYN, CAPRIN2, ZDHHC20, OR2T8, L3MBTL2,
CCNL2, DCST1, CELA3A, LIMCH1, ASAP1, ZFPM2, ZNF365, PAIP2, BRPF1, DARS2, HCN2, CDH19, IFNLR1, POMGNT1, MXRA5, CFAP45, USH1G, ENO2, PAX7, ABCA6, SLC9A5, LPAR2, SLMAP, TMOD4, SPEN,
CCDC144CP, ZBTB11, PDHA1, SORCS1, SLC71A1, GGNBP2, RHOT1, RALGPS1, SLC22A13, POM121, PCDHAC2, NRAP, TMED4, SNRPA1, LYPD3, NPHP3, PYGO1, DCDC2, PODN, ZNF862, SYT17, EIF4H, LMF2, AQP12B, TRIM71,
EIF3J, KNTC1, CPAMD8, COL2A1, PSG2, BID, CCDC175, NAA35, RAI14, CNOT4, EP300, TBATA, TRIM50, FNDC7, TIAM1, PDSS2, DGKE, IL1RN, OR51S1, VMA21, PLOD1, DLGAP3, CDH1, NBEA, LIF,
ACTR8, DDX5, OR10G9, KDM7A, ABCA7, SEC16A, CLK3, MYOT, IQGAP1, PLXND1, PRSS36, ADAM17, CLCA2, BHLHA15, PCDHA9, ACOX1, ERBB4, CYTL1, UTP20, ZACN, SEC31A, PRKAR1B, UNKL, CHD6, DLG4,
FRMD1, AKAP6, DDX1, LRRN4, BCS1L, TMEM63C, TP53, PELP1, GMEB2, ZNF563, RCC1L, DYNC2I2, TMX2, ZNF623, CPT1C, DSC3, SLC19A2, CDCA3, LTBP1, BMPR2, TFPI2, ERVFRD-1, HSD17B3, XPO1, NME8,
KCNIP3, OR5B12, CADM4, ARMC5, RFESD, PCDH11X, SEPTIN10, APC, WRN, RNASE9, GRK5, TMEM97, CABIN1, SLC25A15, EAPP, RND1, SIX4, PRR5-ARHGAP8, SHPK, HASPIN, LLGL2, FXR1, GMPS, BCL7A, SREBF2,
CASP8AP2, OTOF, CDCP1, CDC40, KY, AREL1, DNAH11, MAGI3, CNTN4, UCP3, NOL8, WASF2, NME6, APBA2, FCRL5, BDP1, RUNX2, KRTAP10-1, RERGL, PRRX1, HYI, ZNF106, SLC5A10, ATXN3, MAP3K3,
NFRKB, KANK3, CXADR, EHD3, GATA5, PLD4, RECQL5, EIF4A3, PDZD2, SPHK1, PKNOX2, SLC5A2, SUOX, INTS7, SRGAP1, CCNA2, TMEM192, ZSWIM4, KRT75, RENBP, ZNF879, PCDHA2, PRLR, IYD, TP73,
COPS6, RNF149, PTDSS2, ANKZF1, KLHL13, MAGEB16, PRDM5, AHNAK, SRI, MCM3AP, SHPRH, SHC2, AVPR1B, FCGBP, MUSK, ZNF317, GSTM5, NUP85, ZNF100, NAB2, SH3D19, AGBL3, LRRC42, PCED1B, ANXA1,
PRKAG1, PCNT, SERPINC1, UBE2E2, DMXL2, MACF1, NT5DC2, PRPF18, FBXO9, SLC7A13, ANKRD18B, MAP3K15, TNC, TMC6, PCDHB1, TREML1, ZNF557, TNIP1, ZFYVE26, IGSF11, DBX2, LCN1, METTL16, LCN9, MASP1,
CYP26C1, SLC2A3, FBXO17, SLC7A7, MAP4, PTPRN2, COBL, TPT1, MIDN, OR8K1, BTAF1, RBM20, IZUMO1, SLC25A39, CPNE5, CDK10, CMYA5, KLHL18, DNAH8, ZC3H12C, FBXW10, TMEM198, NRXN2, SH2D4A, NOTCH3,
MAZ, ANKRD13B, MSH6, ASIC5, DNTTIP2, BCL9, THOC5, SH2D5, LIG1, CNTNAP5, PANK2, BPNT2, NIN, PPFIA4, SLC16A12, FER1L5, USP54, ARNT, DIABLO, KIF21B, SIGLEC11, GHRL, FBXO43, SCAF4, TMEM62,
FGD2, CD4, VWA3B, EIF2AK1, UTP6, RGS22, SLC9B2, CLPB, MYBPHL, GTF3C4, PIGV, ATP6V1F, APBA3, RRAS, ADGRV1, KHNYN, CC2D1B, ALDH3B2, CBY2, GLTP, LZTS3, MAPK1IP1L, GPRIN1, GAA, PABIR3,
HMG20A, FAT4, CSPG5, UFSP2, MYOD1, AGO2, PABPC3, XYLT2, TSLIG3A, SPR, NAA15, NCOA7, PPP4R1, SLC60A1, ZNF250, FAM81B, EVPL, DUSP8, TCERG1, PADI4, ZSWIM5, WDTC1, DAXX, CHL1, CDH7,
ZNF703, TPST1, SMTNL2, CDC37, KRT36, GATA2, ELOA2, LAMA1, ITGAX, COL1A1, USP5, PCNX2, HIVEP1, CDR2, ZCRB1, DAB1, ZCCHC8, DCAF4L2, EGR3, LRRC37A3, RIOK2, SHANK3, HAUS5, WDR90, SLITRK6,
SYN3, ILF3, PGLYRP2, TMEM217, SGPP1, ITPR2, RHOBTB2, H2AC11, NEK7, CCR7, A1BG, SLC9A9, COL24A1, ZNF525, UTP11, PCDHA3, CDH20, CCR2, MEPCE, PODXL, DEDD, ADAMTSL1, H2AZ1, VAT1L, TLE2,
ATXN2L, LYAR, ITPRID1, PSMC5, EPS8L2, ARMC9, BAG5, NOL11, XDH, EEF2KMT, PGM2L1, KIAA1755, BRAF, UGT2B11, ABLIM2, CCDC68, INSYN2B, ZNF567, SOD1, MLLT1, PPHLN1, RBFOX1, THSD7A, ZFAND2A, UBE2J1,
TTN, PRKCI, CIMAP1D, SENP2, CLSPN, CDC7, CCDC51, TMEM88, PARP1, C9, TRAPPC10, HEATR4, DAG1, LRRC43, RPS2, VLDLR, SLC36A2, PPP2R2D, MBD6, POU6F1, GBF1, MME, ANKRD24, AFF1, OXTR,
ACKR3, TMEM132E, TPTE, HCAR3, SHE, GTF2A1L, PPM1M, SCN4A, COL7A1, DDX28, DERL3, MLLT10, OR6C65, SCN8A, HERC1, MYO15A, FPGT, AIMP1, PDGFRB, PARP3, GAS2L2, KIR3DX1, TEX19, REEP5, PIWIL4,
SMU1, DCLRE1C, WASF1, TMEM204, CLEC2B, PLXNA2, COL11A1, RPTN, ZNF436, SSC5D, NARF, STAP2, OR4X2, MYO1A, HSD17B6, SIPA1L3, AANAT, RETSAT, GIGYF1, ADGRG4, FAM47C, TAF5L, ZNF217, ITGB8, MOSPD2,
FCHSD2, SLC22A3, LRRK1, EXOSC3, PCNX3, MPL, RB1CC1, ARHGEF26, CYP2D6, F13B, KIAA0825, PRKCZ, SPTLC1, PER1, SLC27A4, AGAP3, GDF11, SEPTIN7, MICAL1, WAPL, HHLA1, ANKRD17, MMP28, EIF4ENIF1, USH2A,
ASB2, MCOLN3, UGGT1, TAS1R3, UBR4, COL23A1, MLPH, FGD5, CORO7, GDI2, PKHD1, RALBP1, NEK6, CHST15, GNAL, SLC38A10, EPB41L3, ADAM7, RUNX3, PEG3, ATP8A1, GARIN6, CDK14, PSG5, EGFLAM,
TJAP1, COX16, ITGA2B, ISM1, OR10A2, VPS18, ZNF627, HADHB

Gene set: MFE-319
